GO term: protein to membrane docking
Species: Sus scrofa
Database: Gene Ontology annotations
Description: The initial attachment of a protein to a target membrane, mediated by a proteins protruding from the target membrane. Docking requires only that the proteins come close enough to interact and adhere.
Identifier: GO:0022615
Synonyms: protein-membrane docking
Parent terms: is a membrane docking
Aspect: biological process
Evidence codes: IEA electronic annotation

Genes annotated directly (1):
- PEX16 (peroxisomal biogenesis factor 16): involved in, IEA
